Organism: Homo sapiens
Source: Enrichr library DSigDB
Set type: genes related to a drug: targets, kinase assay hits, perturbation signatures and literature links
Resource: http://tanlab.ucdenver.edu/DSigDB/DSigDBv1.0/

Genes (13):
- EIF4H (eukaryotic translation initiation factor 4H)
- ESR1 (estrogen receptor 1)
- GSK3B (glycogen synthase kinase 3 beta)
- POLB (DNA polymerase beta)
- ALPI (alkaline phosphatase, intestinal)
- MPI (mannose phosphate isomerase)
- AKR1C3 (aldo-keto reductase family 1 member C3)
- GFER (growth factor, augmenter of liver regeneration)
- PABPC1 (poly(A) binding protein cytoplasmic 1)
- KDM4E (lysine demethylase 4E)
- POLK (DNA polymerase kappa)
- DLD (dihydrolipoamide dehydrogenase)
- GAA (alpha glucosidase)

Gene set: RUTIN TTD 00010730
